Organism: Homo sapiens
Source: Human Protein Atlas

Genes (45):
KL, PRKCH, ECSCR, RASIP1, CD93, ICAM2, KANK3, DIPK2B, ARAP3, NOVA2, ADGRL4, CYYR1, CDH5, EFNB2, SWAP70, FGD5, TEK, ERG, BMPR2, PECAM1, CTTNBP2NL, CLEC14A, ADGRF5, ADCY4, PEA15,
DPYSL2, SOX7, SMAGP, A2M, PLVAP, AFAP1L1, IL3RA, ROBO4, DYSF, ITGA1, CARD10, ASAP1, TIE1, FLI1, ETS1, EMP2, MMRN2, BAALC, DOCK4, TGFBR2

Gene class: Thyroid gland - Endothelial cells (cell type enriched in tissue)
